Organism: Homo sapiens
Source: Harmonizome dataset COMPARTMENTS Text-mining Protein Localization Evidence Scores
Set type: cellular component
Association: protein-cellular component associations from automated text-mining of biomedical literature
Measurement: association by text-mining

Genes (7):
CDSN, SEBOX, DIABLO, APOA2, SERPINC1, LPA, APOA1

Set: sc5b-7 complex
A protein complex that consist of complement components C5b6 and C7 stably inserted in a cell membrane. Formation of the SC5b-7 complex is the first phase of membrane attack complex assembly. (Gene Ontology, GO_0034995)
